Organism: Homo sapiens
Source: TISSUES (Jensen lab), knowledge channel; confidence from 1 to 5
Aspect: BrendaTissueOBO

Genes annotated directly: confidence 4, UniProtKB-RC (4):
- RET (ret proto-oncogene)
- TCIM (transcriptional and immune response regulator)
- CCDC6 (coiled-coil domain containing 6)
- PCM1 (pericentriolar material 1)

Term: papillary thyroid cancer cell
Cancer that forms in follicular cells in the thyroid and grows in small finger-like shapes. It grows slowly, is more common in women than in men, and often occurs before age 45. It is the most common type of thyroid cancer.
Identifier: BTO:0003152
Parent terms: is a thyroid cancer cell
